# mitochondrial electron transport, NADH to ubiquinone

Organism: Caenorhabditis elegans
Source: Gene Ontology annotations
Aspect: biological process
Evidence codes: IBA biological aspect of ancestor; IC inferred by curator; IEA electronic annotation; IMP mutant phenotype; ISS sequence or structural similarity; NAS non-traceable author statement

The transfer of electrons from NADH to ubiquinone that occurs during oxidative phosphorylation.

Genes annotated directly (17):
- nduf-2.2 (Complex I-49kD): involved in, IBA; ISS PMID:11278828
- ndub-2 (putative NADH dehydrogenase): involved in, IBA
- nuo-1 (NADH dehydrogenase): involved in, IMP PMID:16920626; IBA; IEA
- ndub-3 (NADH dehydrogenase): involved in, IBA
- nuo-4 (Deoxynucleoside kinase domain-containing protein;NADH dehydrogenase): involved in, IEA; IBA
- ND3 (NADH dehydrogenase subunit 3): involved in, NAS PMID:1551572
- ND6 (NADH dehydrogenase subunit 6): involved in, NAS PMID:1551572
- ND5 (NADH dehydrogenase subunit 5): involved in, NAS PMID:1551572
- gas-1 (putative NADH dehydrogenase): involved in, IMP PMID:16920626; IBA
- nduv-2 (putative NADH dehydrogenase): involved in, IBA; IEA
- ndua-7 (NADH dehydrogenase): involved in, IBA
- nduf-6 (putative NADH dehydrogenase): involved in, IMP PMID:16920626; IEA; IBA
- ndus-8 (putative NADH dehydrogenase): involved in, IMP PMID:16920626; IBA; IEA
- ndfl-4: involved in, NAS PMID:1551572
- ND4 (NADH dehydrogenase subunit 4): involved in, NAS PMID:1551572
- ND2 (NADH dehydrogenase subunit 2): involved in, NAS PMID:1551572
- ND1 (NADH dehydrogenase subunit 1): involved in, NAS PMID:1551572

Genes annotated directly: involved in, IC (10):
nuo-3, ndua-1, nduf-5, nuo-5, nduf-7, lpd-5, nuo-2, ndua-13, ndua-2, ndua-5

Genes annotated directly: involved in, IEA (4):
- nduc-2 (NADH dehydrogenase)
- ndua-8 (NADH dehydrogenase)
- C16A3.5 (NADH dehydrogenase)
- ndub-6 (NADH dehydrogenase)

Identifier: GO:0006120
Synonyms: oxidative phosphorylation, NADH to ubiquinone
Parent terms: is a aerobic electron transport chain; part of mitochondrial ATP synthesis coupled electron transport
